# aminoacyl-tRNA deacylase activity

Organism: Macaca mulatta
Source: Gene Ontology annotations
Aspect: molecular function
Evidence codes: IBA biological aspect of ancestor; IEA electronic annotation

The hydrolysis of an incorrectly aminoacylated tRNA.

Genes annotated directly (2):
- AARS2 (alanyl-tRNA synthetase 2, mitochondrial): enables, IBA
- AARS1 (alanyl-tRNA synthetase 1): enables, IBA; IEA

Genes annotated directly: enables, IEA (12):
DTD1 DTD2 F7G164 IARS1 IARS2 LARS1 LARS2 LOC712203 LOC718926 TARS2 VARS1 VARS2

Identifier: GO:0002161
Synonyms: aminoacyl-tRNA editing activity
Parent terms: is a carboxylic ester hydrolase activity; is a catalytic activity, acting on a tRNA; is a deacylase activity
Child terms with annotated genes: Ser-tRNA(Ala) deacylase activity (2); D-aminoacyl-tRNA deacylase activity (3); Gly-tRNA(Ala) deacylase activity (3); Ala-tRNA(Thr) deacylase activity (1)
